mitochondrial respirasome assembly (GO:0097250)
Homo sapiens, miEAA, GO Annotations indirect mature

microRNAs (143):
hsa-miR-1-3p hsa-miR-106a-3p hsa-miR-1249-5p hsa-miR-1260b hsa-miR-1277-5p hsa-miR-1283 hsa-miR-1285-3p hsa-miR-1301-3p hsa-miR-148b-3p hsa-miR-148b-5p hsa-miR-151a-5p hsa-miR-151b hsa-miR-15a-5p hsa-miR-15b-5p hsa-miR-16-5p hsa-miR-181a-5p hsa-miR-181b-5p hsa-miR-181c-5p hsa-miR-181d-5p hsa-miR-1827 hsa-miR-186-5p hsa-miR-187-5p hsa-miR-1909-3p hsa-miR-195-5p hsa-miR-203a-3p
hsa-miR-214-3p hsa-miR-218-5p hsa-miR-26b-5p hsa-miR-29a-3p hsa-miR-29b-3p hsa-miR-29c-3p hsa-miR-302b-5p hsa-miR-302d-5p hsa-miR-3074-3p hsa-miR-3115 hsa-miR-3131 hsa-miR-3168 hsa-miR-3175 hsa-miR-3187-5p hsa-miR-320a-3p hsa-miR-324-3p hsa-miR-330-3p hsa-miR-33a-3p hsa-miR-3612 hsa-miR-3613-3p hsa-miR-3617-3p hsa-miR-3619-5p hsa-miR-3664-5p hsa-miR-3672 hsa-miR-3688-5p
hsa-miR-371a-5p hsa-miR-371b-5p hsa-miR-372-5p hsa-miR-373-5p hsa-miR-3978 hsa-miR-409-3p hsa-miR-424-5p hsa-miR-4291 hsa-miR-4433a-3p hsa-miR-4503 hsa-miR-450b-5p hsa-miR-452-3p hsa-miR-4522 hsa-miR-455-3p hsa-miR-4641 hsa-miR-4668-5p hsa-miR-4688 hsa-miR-4722-5p hsa-miR-4747-5p hsa-miR-4766-5p hsa-miR-4781-3p hsa-miR-496 hsa-miR-497-5p hsa-miR-508-5p hsa-miR-5093
hsa-miR-513c-5p hsa-miR-514b-5p hsa-miR-5189-5p hsa-miR-5196-5p hsa-miR-532-3p hsa-miR-545-3p hsa-miR-548ac hsa-miR-548ae-3p hsa-miR-548ah-3p hsa-miR-548aj-3p hsa-miR-548am-3p hsa-miR-548aq-3p hsa-miR-548b-3p hsa-miR-548bb-3p hsa-miR-548d-3p hsa-miR-548h-3p hsa-miR-548j-3p hsa-miR-548p hsa-miR-548x-3p hsa-miR-548z hsa-miR-5584-3p hsa-miR-5586-3p hsa-miR-567 hsa-miR-5681a hsa-miR-576-3p
hsa-miR-6077 hsa-miR-611 hsa-miR-612 hsa-miR-616-5p hsa-miR-618 hsa-miR-6499-3p hsa-miR-650 hsa-miR-6501-3p hsa-miR-6507-5p hsa-miR-6510-3p hsa-miR-6510-5p hsa-miR-6512-3p hsa-miR-6515-5p hsa-miR-6516-5p hsa-miR-661 hsa-miR-6720-5p hsa-miR-6721-5p hsa-miR-6722-3p hsa-miR-6792-5p hsa-miR-6797-5p hsa-miR-6807-5p hsa-miR-6808-5p hsa-miR-6835-3p hsa-miR-6838-5p hsa-miR-6849-3p
hsa-miR-6860 hsa-miR-6864-3p hsa-miR-6871-5p hsa-miR-6874-3p hsa-miR-6893-5p hsa-miR-7-5p hsa-miR-759 hsa-miR-761 hsa-miR-766-3p hsa-miR-767-5p hsa-miR-7847-3p hsa-miR-7854-3p hsa-miR-8087 hsa-miR-873-3p hsa-miR-891a-3p hsa-miR-922 hsa-miR-939-3p hsa-miR-940
